Organism: Aspergillus nidulans FGSC A4
Source: Gene Ontology annotations
Aspect: biological process
Evidence codes: IBA biological aspect of ancestor; IDA direct assay; IEA electronic annotation; IGI genetic interaction; IMP mutant phenotype; IPI physical interaction

Genes annotated directly (8):
- ANIA_00766 (protein pacX): acts upstream of or within, IGI with AspGD:ASPL0000035514 PMID:26303777
- ANIA_02962 (GABA permease GabA): acts upstream of or within, IDA PMID:10320578
- ANIA_06920 (ESCRT-III subunit protein VPS24): acts upstream of or within, IMP PMID:19056728; IPI with AspGD:ASPL0000053687 PMID:19056728
- palA: acts upstream of or within, IMP PMID:3016485
- palB: acts upstream of or within, IMP PMID:3016485
- palC: involved in, IBA; IEA | acts upstream of or within, IMP PMID:3016485
- palF: acts upstream of or within, IMP PMID:16099830; IMP PMID:3016485
- palH: involved in, IBA | acts upstream of or within, IMP PMID:10476033

Further genes annotated to more specific terms (2):
ANIA_08021, pacC

GO term: cellular response to pH
Any process that results in a change in state or activity of a cell (in terms of movement, secretion, enzyme production, gene expression, etc.) as a result of a pH stimulus. pH is a measure of the acidity or basicity of an aqueous solution.
Identifier: GO:0071467
Parent terms: is a response to pH; is a cellular response to abiotic stimulus
Child terms with annotated genes: cellular response to alkaline pH (2)
